Relations of Homo sapiens TROAP in curated interaction databases, through Pathway Commons

TROAP interacts with ACTL6A (HPRD) [PMID 16230350]; ACTMAP (IntAct/BioGRID) [PMID 32296183]; ACTR5 (HPRD) [PMID 16230350]; ACTR6 (HPRD) [PMID 16230350]; ACTR8 (HPRD) [PMID 16230350]; ASB3 (IntAct/BioGRID) [PMID 28514442]; BANP (IntAct/BioGRID) [PMID 25416956, 28514442, 33961781]; BRCA1 (BioGRID) [PMID 26831064]; BRD8 (HPRD) [PMID 16230350]; BYSL (IntAct/DIP/BioGRID/HPRD) [PMID 9560222, 17360433]; C6orf141 (IntAct/BioGRID) [PMID 28514442, 33961781]; CCNJL (IntAct/BioGRID) [PMID 26186194, 28514442, 33961781]; CDC16 (IntAct/BioGRID) [PMID 28514442, 33961781]; CELA3A (IntAct/BioGRID) [PMID 28514442, 33961781]; CLTC (IntAct/BioGRID) [PMID 26496610]; CUL3 (BioGRID) [PMID 35563538]; DCAF7 (IntAct/BioGRID) [PMID 27705803, 28514442, 33961781]; DMAP1 (HPRD) [PMID 16230350]; DYNLT1 (HPRD) [PMID 12049630]; DYRK1A (IntAct/BioGRID) [PMID 23602568, 26949739, 30773093, 31024071]; DYRK1B (IntAct/BioGRID) [PMID 23602568, 32296183, 32707033]; EGLN3 (IntAct/BioGRID) [PMID 26972000]; ELAVL1 (BioGRID) [PMID 19322201]; EP400 (HPRD) [PMID 16230350]; EPC1 (HPRD) [PMID 16230350].
TROAP interacts with ERBB4 (IntAct/DIP) [PMID 17360433]; FAM120B (BioGRID) [PMID 33961781]; FANCD2OS (BioGRID) [PMID 33961781]; FBLN5 (BioGRID) [PMID 33961781]; FNTB (IntAct/BioGRID) [PMID 26186194, 28514442, 33961781]; FZR1 (BioGRID) [PMID 33306668]; GIGYF1 (IntAct/BioGRID) [PMID 32296183]; GUSBP5 (BioGRID) [PMID 33961781]; HARS2 (BioGRID) [PMID 33961781]; ING3 (HPRD) [PMID 16230350]; INO80B (HPRD) [PMID 16230350]; INO80C (HPRD) [PMID 16230350]; INO80D (HPRD) [PMID 16230350]; INO80E (HPRD) [PMID 16230350]; KAT5 (HPRD) [PMID 16230350]; KIF14 (BioGRID) [PMID 31586073]; KRT18 (IntAct) [PMID 9560222]; KRT31 (IntAct/BioGRID) [PMID 25416956]; KRT38 (BioGRID) [PMID 33961781]; KRT40 (IntAct/BioGRID) [PMID 25416956]; KRT8 (IntAct/BioGRID) [PMID 9560222]; LYPD4 (IntAct/BioGRID) [PMID 28514442, 33961781]; LZTS2 (IntAct/BioGRID) [PMID 28514442, 29395067, 33961781]; MAPRE1 (IntAct/BioGRID) [PMID 25416956, 28514442, 32296183, 33961781, 34079125]; MAPRE3 (IntAct/BioGRID) [PMID 21516116, 25416956, 32296183, 33961781, 34079125].
TROAP interacts with MAX (BIND) [PMID 12808131]; MCRS1 (HPRD) [PMID 16230350]; MDFI (BioGRID) [PMID 33961781]; MEAF6 (HPRD) [PMID 16230350]; MORF4L1 (HPRD) [PMID 16230350]; MORF4L2 (HPRD) [PMID 16230350]; MRGBP (HPRD) [PMID 16230350]; MTUS2 (IntAct) [PMID 31515488]; NBPF19 (BioGRID) [PMID 32296183]; NFRKB (HPRD) [PMID 16230350]; NINL (IntAct/BioGRID) [PMID 26638075, 28718761]; NOTCH2NLA (BioGRID) [PMID 32296183]; NOTCH2NLC (IntAct) [PMID 32296183]; OIP5 (IntAct/BioGRID) [PMID 32296183]; PPP2R3A (IntAct/BioGRID) [PMID 28514442, 33961781]; PRPS2 (BioGRID) [PMID 33961781]; RAMP2 (HPRD) [PMID 16230350]; RUVBL1 (HPRD) [PMID 16230350]; RUVBL2 (HPRD) [PMID 16230350]; S100A2 (BioGRID) [PMID 33961781]; SIRT6 (IntAct/BioGRID) [PMID 28514442]; SPICE1 (IntAct/BioGRID) [PMID 26638075]; SRCAP (HPRD) [PMID 16230350]; SSC4D (BioGRID) [PMID 32296183]; SUOX (IntAct/BioGRID) [PMID 28514442, 33961781].
TROAP interacts with TAF1 (BIND) [PMID 12808131]; TP53BP2 (BioGRID) [PMID 32296183]; TRAF2 (IntAct/BioGRID) [PMID 25416956, 30561431]; TRAF3 (BioGRID) [PMID 22792062]; TRIM23 (IntAct/BioGRID) [PMID 19060904, 25416956]; TRIM52 (BioGRID) [PMID 33961781]; TRO (IntAct/BioGRID) [PMID 9560222]; TRRAP (HPRD) [PMID 16230350]; VPS72 (HPRD) [PMID 16230350]; YEATS4 (HPRD) [PMID 16230350]; ZFP36 (BioGRID) [PMID 29395067]; ZNHIT1 (HPRD) [PMID 16230350].